Organism: Homo sapiens
Source: Harmonizome dataset GO Cellular Component Annotations 2023
Set type: cellular component
Association: gene-cellular component associations from curated gene annotations
Measurement: association by literature curation

Genes (20):
AAR2, CD2BP2, DDX23, PRPF18, PRPF6, PRPF8, SNRNP200, SNRNP40, SNRPB, SNRPD1, SNRPD2, SNRPD3, SNRPE, SNRPF, SNRPG, SNRPGP15, SNRPN, TSSC4, TXNL4A, TXNL4B

Gene set: U5 snRNP
A ribonucleoprotein complex that contains small nuclear RNA U5. (Gene Ontology, GO_0005682)
Link: http://amigo.geneontology.org/amigo/term/GO:0005682
